# ZFP28 (ZFP28 zinc finger protein)

Organism: Homo sapiens
Source: DoRothEA, low-confidence levels D and E
Confidence scale: A (highest, curated) to E (lowest, predicted from motifs or co-expression)

Confidence E, positive mode of regulation (664):
FBXO38, ARGLU1, HPS1, LEMD2, CENPI, UNC80, ZNF257, HES1, OR51Q1, SREK1IP1, FBXO25, MLH3, TGFBI, RERG, FAM76B, APH1B, MAGI1, POU6F1, AOX1, AAK1, IQCF6, GSN, ARMC3, ARHGEF4, NLGN1,
ENTREP3, NBR1, ZNF84, EHBP1, KPNA1, MUC16, TMEM263, DNAJC13, GSDMB, KIAA1328, GPATCH1, GNE, TMEM81, ULK2, IFT25, LRCH3, EFHC1, GATAD1, LRRC59, CD44, KRTAP16-1, CARD8, BCO2, EARS2, WFDC1,
AMPH, ZNF582, MLLT10, DYNC2H1, KPNB1, GNA12, PIK3IP1, CEP120, CARF, ATP5MGL, XBP1, KIZ, BPTF, ARMCX1, NPEPL1, CRYBB1, ZNF790, RABGEF1, PELI3, TOP3A, CHN2, ZNF135, COL4A5, FMR1, SNX14,
DPRX, PPP1R21, VDAC1, BRD10, ZBTB4, KRT13, IRAG1, GYPE, NR5A2, NEDD1, RPS7, MAP4K4, DCP2, MYO9B, ZNF25, TBC1D2, SAR1B, CPEB1, ZSCAN26, DDX60L, RIMKLB, SLC22A6, ZNF461, PCDH19, TRIM33,
LRRC37B, PLIN5, ZNF124, RPS6KB2, CFAP36, CPAP, ZMYND11, OR13H1, ZNF549, DNAJC21, UBA3, ACTA2, CRYZ, UBAC2, OR10G3, ZNF239, ERG28, TMEM150B, BMPR1B, TEAD1, RNF38, CHMP7, LUZP1, SPEF1, EFCAB3,
ABRAXAS1, SMOX, PIP4K2B, FTSJ1, ORC4, L3MBTL1, AGTR2, RGS22, ABI2, RSF1, NCAM1, KLHDC1, LAMB2, ZNF568, IGSF1, MCCC1, CST6, TNXB, GRIPAP1, ERCC2, ATF2, ABHD18, EXOC1, SPMIP3, APOBR,
PMS1, STAT5A, PSIP1, ZNF559, TMEM67, USHBP1, ZNF333, ESD, LRRC49, AP2S1, MAP3K7, KCTD7, DTX3, LAMA4, PON2, ZNF251, RUFY3, NOTCH4, KLC2, WDR82, BBS7, SLC25A27, SPIN1, CTPS2, KIFC3,
ZNF438, MBOAT4, ZCCHC8, ZNF121, PLAUR, KCND1, ADGRE2, PRKAB2, PLEKHG7, CD37, RUVBL1, CAPZA2, UBAP1L, KPNA5, SPPL2B, EZH1, UBE2F, LHFPL4, ZNF528, GCNT1, CCDC14, NR2F2, TICRR, MAP3K19, CCND3,
DNM2, CRBN, IQSEC1, FEZF1, ZC3H12B, ZNF471, DYNC2LI1, GPM6A, TRIR, LIMS2, FCER2, PSG1, ZFP2, ATM, CNTN4, ANKAR, MYL4, SMPD4, CCDC7, POLI, MPIG6B, FNBP4, NR4A1, BICRAL, TMEM8B,
IFT81, ZNF615, SUN1, KDM3A, SNX10, DENND6A, FAM3B, ZNF302, RUFY2, ZNF821, JADE2, ELAC2, KDM6A, RPP30, NAV3, TNFSF12, SMURF2, SPECC1, PIK3R4, SERPINA1, AKAP11, IQCK, ZCCHC14, ZDHHC17, PCNX2,
RIMBP2, NCBP3, DCUN1D4, CEP41, DORIP1, PITHD1, ADGRG4, RSPH6A, MDS2, TGIF2, TTLL7, AXDND1, MINDY3, P2RY12, ADGRF5, ZNF487, SPO11, CEACAM21, IFFO1, TNFSF12-TNFSF13, RBMXL3, CD163L1, C8B, NCOA5, NPHP1,
APBB2, MEF2A, RALGAPA1, SRRM1, MFAP3, CASD1, SENP8, HECTD2, RPS9, PCOLCE, LTBR, KCNK6, FAM89B, RARRES2, AKT3, KCNK3, PAAF1, BCLAF3, ZNF667, RNPC3, PTPN21, GAPT, FAM161A, ARL6IP5, ZMYND8,
PLEKHH2, KAZN, CAPRIN2, ZBTB20, AKTIP, FBXL2, ZNF345, TIMM17A, KIAA1755, SLC25A44, MNMIP1, TNPO1, TESPA1, LTF, KXD1, ZNF140, GARNL3, LRRC8E, ARHGEF25, UTP20, SENP7, KSR1, POGZ, MPDZ, SYTL3,
GTF2IRD2B, TTLL3, FLT1, EPG5, MAT1A, DNM3, ADAM19, SCNN1A, DNAH6, NAALAD2, ZNF704, TPST2, SLC8A3, SNTG1, AHCYL1, RBM26, GRIP2, RABGAP1L, CHERP, VEZT, CEACAM19, RTTN, TTBK2, OR51T1, TRIM16,
LYG2, ADGRV1, SYTL1, GRB7, RHOBTB1, ZNF585A, KATNAL1, UGP2, CR1L, OR56A4, NUBPL, STX7, ATAD1, OSBPL9, RAB2B, SEMA3B, EFCAB14, SLC25A5, HMGCS1, LZTS1, PPP2R3A, PIWIL4, CAPG, SUPT6H, RHEBL1,
HLA-DQA2, GABRB3, DONSON, SI, OSGEPL1, KIR2DL3, ZNF414, ZFP14, DEFB116, CAPNS2, ALMS1, CNTRL, SLC25A15, ZNF347, LYPD5, TRIM64C, KIDINS220, TEX11, RYK, PCNX4, SMARCC2, DIP2C, ZNF677, MAPKAP1, NEK7,
SIGLECL1, CPEB2, L1TD1, INTU, PVR, ITSN1, SPIRE2, SPATA25, CDS2, SORBS1, TLR3, PNLIPRP2, CD300E, SLC26A7, ARPP21, LONRF2, KIR2DS2, EIF5A, KANSL1L, PCYOX1L, HLA-DOB, RALB, MAP7D3, RAB28, DISP1,
ZNF182, DPP8, APLP1, ABCG2, MGAM2, SSR2, CASP8, CYP20A1, GPALPP1, ZNF569, ZNF470, SLC25A20, TRPC1, ZC2HC1A, SLC35A1, ARHGAP15, CBL, TCTN2, HTR2B, CCM2, ARMC2, RPGRIP1, PTPRE, ESRRA, KAT6B,
DHRS9, MEP1B, NINJ2, PRL, ZC3H6, PIP5K1A, SOSTDC1, MAP3K7CL, RRN3, MARCHF8, HAUS3, POLL, BMP15, MORF4L2, CCDC178, EPYC, MIGA1, SMAD4, SMAD1, NF1, RPS6KA1, NDUFB2, NUCB2, SMTN, RRP12,
PPP3CB, TK1, FAM149A, ZNF354C, ZNF169, SANBR, PBRM1, ZCCHC18, SAXO6, BDP1, TEX19, MARF1, FCRLB, HNRNPL, ZNF583, PML, WDPCP, KLHL10, P2RY10, FLVCR2, CACNA1A, DMTF1, ZNF280D, CCDC171, SPIN4,
WSCD1, PTH2, TPI1, ZSWIM1, DDHD2, TRIM64, LMO1, PPIP5K2, INPP5A, SWT1, MIR1915HG, ZFP82, BAZ2A, PIWIL1, ZNF208, ZMYND19, INSC, ABCB4, SMIM11, NRBP2, MTIF2, ANKRD6, STX2, RASA1, C17orf75,
PRSS33, ASPH, FER, OR2A1, KMT2A, ACVR2A, BMX, FBXO11, CLEC4M, NFAT5, RRAGB, ZNF10, LRRC4C, CPT1B, RAD54L2, IDS, CTCF, MICU3, ATXN3, PCMTD1, PLP1, SH3BGRL, IL1R1, KCNIP4, MYO9A,
ZNF34, LRG1, PIK3R1, MAOB, PTBP2, TERF1, GABRR1, PLEKHA5, CGRRF1, NBPF15, ZNF415, SENP6, SPATA6, NRSN2, KMT5B, GABBR1, TENM2, EDRF1, BRCA1, HAVCR1, TSC1, MYEF2, BLTP1, CEP68, WDR48,
ZNF519, PRKAR1B, IL6R, FNDC8, TFDP2, SYNGAP1, P4HB, TENM3, MTURN, CRK, ANKMY2, MPHOSPH8, PRKCG, NT5C3B, COX4I2, PDE4C, MYH9, NUP210L, OGFRL1, ZCWPW1, SQLE, ZNF662, ZFP90, ATG9B, MDGA2,
DGKE, BEND7, AGBL5, ZNF32, GNPNAT1, WASHC5, WTIP, ZMAT1, ZNF382, MLNR, HSD17B4, KIF3A, KLF12, OR5M10, CDH17, NIM1K, AMMECR1, TSPAN9, KLHL42, TRPM2, SACK1C, PTGR3, KLHL23, SLIT1, C2CD5,
CDAN1, MPPE1, GYPB, CRYZL1, TRAPPC6A, DST, EOGT, NEMF, CLASP2, S1PR4, CYTH3, CEP290, ARHGEF39, PKD2, DNMT1, CHIC1, CCDC191, CCDC30, NEMP1, UBE2E3, ZNF418, PARD3B, TRIOBP, PPP1R12A, CDHR1,
MYOZ2, HLA-E, GYPA, GOPC, FLACC1, UACA, UCP3, PPM1F, JHY, RAD51D, CBY2, S100A11, CPLANE1, IL22RA1
